# RCM1

Organism: Homo sapiens
Source: Harmonizome dataset CCLE Cell Line Gene CNV Profiles
Set type: cell line
Association: gene-cell line associations by copy number variation of gene across cell lines
Measurement: copy number variation by microarray

High copy number (74):
- PEX7 (peroxisomal biogenesis factor 7)
- TEX26 (testis expressed 26)
- OBI1-AS1 (OBI1 antisense RNA 1)
- ACSM2B (acyl-CoA synthetase medium chain family member 2B)
- ACSM1 (acyl-CoA synthetase medium chain family member 1)
- BOK-AS1 (BOK antisense RNA 1)
- STK32B (serine/threonine kinase 32B)
- MORC4 (MORC family CW-type zinc finger 4)
- TMSB15B (thymosin beta 15B)
- LY75 (lymphocyte antigen 75)
- LY75-CD302 (LY75-CD302 readthrough)
- SLIT3 (slit guidance ligand 3)
- RNASE3 (ribonuclease A family member 3)
- RNASE2CP (ribonuclease A family member 2C, pseudogene)
- GRIA3 (glutamate ionotropic receptor AMPA type subunit 3)
- GABRA3 (gamma-aminobutyric acid type A receptor subunit alpha3)
- CFAP418-AS1 (CFAP418 antisense RNA 1)
- MBNL2 (muscleblind like splicing regulator 2)
- ARHGAP6 (Rho GTPase activating protein 6)
- XKRX (XK related X-linked)
- FGGY (FGGY carbohydrate kinase domain containing)
- EML6 (EMAP like 6)
- MIR384 (microRNA 384)
- ARL13A (ARF like GTPase 13A)
- TRMT2B (tRNA methyltransferase 2B)
- OXGR1 (oxoglutarate receptor 1)
- PTPRT (protein tyrosine phosphatase receptor type T)
- RBM41 (RNA binding motif protein 41)
- JAK2 (Janus kinase 2)
- DNAAF6 (dynein axonemal assembly factor 6)
- NUP62CL (nucleoporin 62 C-terminal like)
- MECOM (MDS1 and EVI1 complex locus)
- DPP10 (dipeptidyl peptidase like 10)
- ACYP2 (acylphosphatase 2)
- TMEM35A (transmembrane protein 35A)
- CELP (carboxyl ester lipase pseudogene)
- SLC25A43 (solute carrier family 25 member 43)
- LYRM1 (LYR motif containing 1)
- IRS4 (insulin receptor substrate 4)
- LDAF1 (lipid droplet assembly factor 1)
- ZP2 (zona pellucida glycoprotein 2)
- ANKS4B (ankyrin repeat and sterile alpha motif domain containing 4B)
- ABCA15P (ATP binding cassette subfamily A member 15, pseudogene)
- CRYM (crystallin mu)
- DGAT2L6 (diacylglycerol O-acyltransferase 2 like 6)
- OTUD6A (OTU deubiquitinase 6A)
- MIR676 (microRNA 676)
- AWAT2 (acyl-CoA wax alcohol acyltransferase 2)
- THUMPD1 (THUMP domain 1 NAT10 acetyltransferase adaptor)
- DNAH3 (dynein axonemal heavy chain 3)
- DCUN1D3 (defective in cullin neddylation 1 domain containing 3)
- CEL (carboxyl ester lipase)
- LOC81691
- EDA (ectodysplasin A)
- ANKS1B (ankyrin repeat and sterile alpha motif domain containing 1B)
- ACSM3 (acyl-CoA synthetase medium chain family member 3)
- ERI2 (ERI1 exoribonuclease family member 2)
- SNX29P1 (sorting nexin 29 pseudogene 1)
- IGBP1 (immunoglobulin binding protein 1)
- COL4A5 (collagen type IV alpha 5 chain)
- ZNF711 (ZFX family zinc finger ZNF711)
- MAGEE2 (MAGE family member E2)
- TTC3P1 (tetratricopeptide repeat domain 3 pseudogene 1)
- UBE2DNL (ubiquitin conjugating enzyme E2 D N-terminal like (pseudogene))
- LOC643486
- POF1B (POF1B actin binding protein)
- PABPC5 (poly(A) binding protein cytoplasmic 5)
- SLC38A9 (solute carrier family 38 member 9)
- SERTM2 (serine rich and transmembrane domain containing 2)
- APOOL (apolipoprotein O like)
- GP2 (glycoprotein 2)
- UMOD (uromodulin)
- AGMO (alkylglycerol monooxygenase)
- SATL1 (spermidine/spermine N1-acetyl transferase like 1)

Low copy number (115):
ATP6V1G3 MCC VCX3A PPP3CC MSR1 CSTF2T LOC100130264 MIR4768 LINC00102 CD99 CD99P1 DHRSX AKAP17A ASMT ZBED1 ASMTL P2RY8 CRLF2 CSF2RA MIR3690 SLC25A6 ASMTL-AS1 IL3RA EPHA5 SLC24A3
REPS2 NHS SHOX SEPTIN14P20 TEX28 OPN1MW TECRL OPN1MW2 MIR4770 TSSK1B YTHDC2 FIG4 VCX3B TMEM72-AS1 FAM9A FAM9B KEAP1 PLCXD1 GTPBP6 LINC00685 PPP2R3B BCAT1 DCDC2 SDHAF2 KCNN2
SPTBN1 SLC10A7 LOC389906 MXRA5 LINC01546 ARSH ARSL PUDP DCP2 MIR651 ARSD RAP1GAP2 MAP3K15 NOMO2 USP14 THOC1 VCX2 ANOS1 PRKX OR4F5 RETREG1 APC ARSF ABCC6P1 SLC2A13
ABCA13 NAALADL2 NLGN4X REEP5 DEFB131A VCX SRP19 APOH CACNG5 MIR4729 GDPD1 CACNG1 MIR634 SMG8 CACNG4 AXIN2 GYG2 YPEL2 MIR301A PRR11 HELZ SCPEP1 RNF126P1 MIR454 SKA2
AKAP1 MTMR4 SEPTIN4 PPM1E CUEDC1 RAD51C FAM138A MSX2P1 OR4D1 MIR142 MIR4736 SOX9 SRSF1 VEZF1 DYNLL2
